Gene list: Bile Acid Malabsorption
Species: Homo sapiens
Database: Harmonizome dataset DisGeNET Gene-Disease Associations
Link: https://www.disgenet.org/browser/0/1/0/C2747802
Set type: disease
Association: gene-disease associations curated from genetic association studies
Measurement: genetic association by data aggregation from genome-wide association and other genetic association studies

Genes (9):
SLC35G1, DHDDS, PPARA, INS, EGFR, CHPT1, FGF19, DESI1, SLC10A2
